Action Myoclonus-Renal Failure Syndrome
Homo sapiens, DisGeNET, curated associations

UMLS: C0751779
Class: Disease or Syndrome

Associated genes (18):
- SCARB2 (scavenger receptor class B member 2): score 0.80; CTD, GENOMICS_ENGLAND, UNIPROT; 7 papers
- CHD2 (chromodomain helicase DNA binding protein 2): score 0.30; CTD; 0 papers
- ATN1 (atrophin 1): score 0.30; CTD; 0 papers
- KCNC1 (potassium voltage-gated channel subfamily C member 1): score 0.30; CTD; 1 papers
- NEU1 (neuraminidase 1): score 0.30; CTD; 1 papers
- SERPINI1 (serpin family I member 1): score 0.30; CTD; 1 papers
- PRNP (prion protein (Kanno blood group)): score 0.30; CTD; 1 papers
- TSC1 (TSC complex subunit 1): score 0.30; CTD; 1 papers
- EPM2A (EPM2A glucan phosphatase, laforin): score 0.30; CTD; 1 papers
- GOSR2 (golgi SNAP receptor complex member 2): score 0.30; CTD; 0 papers
- CERS1 (ceramide synthase 1): score 0.30; CTD; 0 papers
- AFG3L2 (AFG3 like matrix AAA peptidase subunit 2): score 0.30; CTD; 1 papers
- SACS (sacsin molecular chaperone): score 0.30; CTD; 1 papers
- CLN6 (CLN6 transmembrane ER protein): score 0.30; CTD; 1 papers
- PRDM8 (PR/SET domain 8): score 0.30; CTD; 0 papers
- TBC1D24 (TBC1 domain family member 24): score 0.30; CTD; 1 papers
- LMNB2 (lamin B2): score 0.30; CTD; 0 papers
- NHLRC1 (NHL repeat containing E3 ubiquitin protein ligase 1): score 0.30; CTD; 1 papers
